positive regulation of ERK1 and ERK2 cascade (GO:0070374)
Rattus norvegicus, miEAA, GO Annotations mature

microRNAs (1):
rno-miR-21-5p
